# cytoplasmic ubiquitin ligase complex

Organism: Homo sapiens
Source: Harmonizome dataset COMPARTMENTS Text-mining Protein Localization Evidence Scores
Set type: cellular component
Association: protein-cellular component associations from automated text-mining of biomedical literature
Measurement: association by text-mining

A ubiquitin ligase complex found in the cytoplasm. (Gene Ontology, GO_0000153)

Genes (44):
CUL2, ELOC, ELOB, FBXL14, RBX1, VHL, FBXL5, USP33, SLC49A4, UBR1, RNF31, PRKN, BTRC, HIF1A, ELOA, LATS2, DERL1, SYVN1, SKP1, CDC34, UBE2H, ERCC5, ERCC2, CUL3, ERCC4,
XPC, RNF123, NEDD4, XPA, HSPA4, MECOM, KLF10, UBE2K, CUL1, MARCHF6, UBE2S, CMA1, VCP, KITLG, SRSF2, CDKN1B, CCT4, CANX, MYC
